Paroxysmal cold hemoglobinuria
Homo sapiens, Enrichr library Rare Diseases GeneRIF Gene Lists

Set type: genes associated with a disease
Resource: https://www.ncbi.nlm.nih.gov/gene/about-generif

Genes (76):
PIGA CFH KLRK1 HLA-B PLAUR ECI2 RNASE2 TERC KIR2DS4 KIR3DL1 GP1BA C3 COL1A1 PRDM8 STAT5B TERT TLR4 PIGO PRNP VDR DUT HMGA2 MPL CD14 HLA-A
CD177 PIGM EPOR PLAU TP53 MSN XK CALR VSIG4 HP WT1 CD160 HLA-DQA1 CD55 HLA-G TINF2 RPS19 CR1 GPIHBP1 SF3B1 C5 ALPL IL10 HNRNPK HBG2
ERCC6L2 LPL MYSM1 HLA-C IDH2 PRTN3 IDH1 ACHE HBA1 BST1 CXCR2 JAK2 HLA-DQB1 CD1D HBA2 KLRC2 STAT5A VWF CD40 PIGV HLA-DRB1 PIGT CD59 HBB DNAJC21
TNF
